microRNA set: adhesion of symbiont to host (GO:0044406)
Species: Homo sapiens
Database: miEAA, GO Annotations indirect mature

microRNAs (74):
- hsa-miR-1-3p
- hsa-miR-106a-3p
- hsa-miR-1255a
- hsa-miR-1255b-5p
- hsa-miR-1256
- hsa-miR-125b-5p
- hsa-miR-1297
- hsa-miR-134-5p
- hsa-miR-141-5p
- hsa-miR-146a-5p
- hsa-miR-155-5p
- hsa-miR-16-5p
- hsa-miR-17-3p
- hsa-miR-17-5p
- hsa-miR-185-5p
- hsa-miR-197-3p
- hsa-miR-21-5p
- hsa-miR-214-3p
- hsa-miR-218-5p
- hsa-miR-221-3p
- hsa-miR-222-3p
- hsa-miR-223-3p
- hsa-miR-2467-5p
- hsa-miR-26a-5p
- hsa-miR-26b-5p
- hsa-miR-296-3p
- hsa-miR-31-5p
- hsa-miR-3118
- hsa-miR-3121-5p
- hsa-miR-3136-5p
- hsa-miR-3167
- hsa-miR-3186-3p
- hsa-miR-3188
- hsa-miR-32-5p
- hsa-miR-320a-3p
- hsa-miR-324-3p
- hsa-miR-324-5p
- hsa-miR-329-3p
- hsa-miR-331-3p
- hsa-miR-335-3p
- hsa-miR-335-5p
- hsa-miR-3610
- hsa-miR-362-3p
- hsa-miR-3941
- hsa-miR-3975
- hsa-miR-4439
- hsa-miR-4465
- hsa-miR-450b-5p
- hsa-miR-4513
- hsa-miR-4643
- hsa-miR-466
- hsa-miR-4789-3p
- hsa-miR-485-5p
- hsa-miR-498-5p
- hsa-miR-5003-3p
- hsa-miR-501-5p
- hsa-miR-5091
- hsa-miR-5739
- hsa-miR-603
- hsa-miR-615-3p
- hsa-miR-6513-3p
- hsa-miR-6516-3p
- hsa-miR-6855-3p
- hsa-miR-6857-3p
- hsa-miR-6884-5p
- hsa-miR-744-5p
- hsa-miR-8485
- hsa-miR-876-5p
- hsa-miR-877-3p
- hsa-miR-92a-3p
- hsa-miR-92b-3p
- hsa-miR-93-5p
- hsa-miR-96-5p
- hsa-miR-98-5p
